# folic acid metabolic process

Organism: Homo sapiens
Source: Harmonizome dataset GO Biological Process Annotations 2023
Set type: biological process
Association: gene-biological process associations from curated gene annotations
Measurement: association by literature curation

The chemical reactions and pathways involving folic acid, pteroylglutamic acid. Folic acid is widely distributed as a member of the vitamin B complex and is essential for the synthesis of purine and pyrimidines. (Gene Ontology, GO_0046655)

Genes (13):
SLC46A1, DHFR, SLC25A32, FPGS, SHMT1, DHFR2, SLC19A1, MTHFD2, MTRR, MTHFD2L, PM20D2, SHMT2, MTHFS

Link: http://amigo.geneontology.org/amigo/term/GO_0046655
